# Loxapine succinate

Organism: Homo sapiens
Source: DSigDB
Evidence: approved drug, PubChem bioassay activity

Targets (12):
- ABCB1 (ATP binding cassette subfamily B member 1)
- DRD4 (dopamine receptor D4)
- KCNH2 (potassium voltage-gated channel subfamily H member 2): Potency 10.0 uM
- DRD1 (dopamine receptor D1)
- DRD2 (dopamine receptor D2)
- CHRM4 (cholinergic receptor muscarinic 4)
- HTR2C (5-hydroxytryptamine receptor 2C)
- HTR2A (5-hydroxytryptamine receptor 2A)
- CHRM5 (cholinergic receptor muscarinic 5)
- DRD3 (dopamine receptor D3)
- CYP1A2 (cytochrome P450 family 1 subfamily A member 2)
- NCF1 (neutrophil cytosolic factor 1)
